# casp 4 inhib

Organism: Homo sapiens
Source: Probes & Drugs

Targets (6):
- CASP1 (caspase 1): biochemical pActivity 4.92
- CASP3 (caspase 3): biochemical pActivity 6.15
- CASP4 (caspase 4): inhibitor; biochemical pActivity 5.4
- CASP6 (caspase 6): biochemical pActivity 5.77
- CASP7 (caspase 7): biochemical pActivity 6.54
- CASP9 (caspase 9): biochemical pActivity 5.14
